retinal macular dystrophy 2
Rattus norvegicus, Rat Genome Database disease ontology annotations

A retinal macular dystrophy characterized by slowly progressive ''bull's eye'' maculopathy, mild visual impairment, and central scotomata that has material basis in heterozygous mutation in the PROM1 gene on chromosome 4p15.32.

Identifier: DOID:0070517
Synonyms: MCDR2; retinal macular dystrophy type 2
Parent terms: is a retinal macular dystrophy
Evidence codes: ISO sequence orthology

Genes annotated directly (1):
- Prom1 (prominin 1): ISO from CTD; ISO from OMIM; ISO from ClinVar PMID:24265693
